# MP:0004261 abnormal embryonic neuroepithelium morphology

Organism: Mus musculus
Source: Enrichr library MGI Mammalian Phenotype 2017
Set type: genes associated with a phenotype

Genes (59):
- Afdn (afadin, adherens junction formation factor)
- Alx3 (aristaless-like homeobox 3)
- Apaf1 (apoptotic peptidase activating factor 1)
- Aph1a (aph1 homolog A, gamma secretase subunit)
- Atp2c1 (ATPase, Ca++-sequestering)
- Brd2 (bromodomain containing 2)
- Cep152 (centrosomal protein 152)
- Chd7 (chromodomain helicase DNA binding protein 7)
- Cnbp (cellular nucleic acid binding protein)
- Crb2 (crumbs family member 2)
- Cripto (cripto, EGF-CFC family member)
- Csk (c-src tyrosine kinase)
- Ctbp2 (C-terminal binding protein 2)
- Dkk1 (dickkopf WNT signaling pathway inhibitor 1)
- Dpy30 (dpy-30, histone methyltransferase complex regulatory subunit)
- Eloa (elongin A)
- Epb41l5 (erythrocyte membrane protein band 4.1 like 5)
- Fbxw7as1 (F-box and WD-40 domain protein 7 antisense transcript 1)
- Fkbp8 (FK506 binding protein 8)
- Flrt3 (fibronectin leucine rich transmembrane protein 3)
- Fn1 (fibronectin 1)
- G6pdx (glucose-6-phosphate dehydrogenase X-linked)
- Gldc (glycine decarboxylase)
- Gnb1 (guanine nucleotide binding protein (G protein), beta 1)
- Hira (histone cell cycle regulator)
- HLA-DOA
- Ift172 (intraflagellar transport 172)
- Kdm2a (lysine (K)-specific demethylase 2A)
- Kras (Kras proto-oncogene, GTPase)
- Lemd2 (LEM domain containing 2)
- Lep (leptin)
- Llgl1 (LLGL1 scribble cell polarity complex component)
- Lmo4 (LIM domain only 4)
- Lrp2 (low density lipoprotein receptor-related protein 2)
- Mdm4 (MDM4 regulator of p53)
- Med1 (mediator complex subunit 1)
- Mib1 (MIB E3 ubiquitin protein ligase 1)
- Mtor (mechanistic target of rapamycin kinase)
- Mycn (Mycn proto-oncogene, bHLH transcription factor)
- Nodal (nodal growth differentiation factor)
- Notch1 (notch 1)
- Otx2 (orthodenticle homeobox 2)
- Ovol2 (ovo like zinc finger 2)
- Patz1 (POZ (BTB) and AT hook containing zinc finger 1)
- Pcnt (pericentrin (kendrin))
- Pip5k1c (phosphatidylinositol-4-phosphate 5-kinase, type 1 gamma)
- Pmm2 (phosphomannomutase 2)
- Ptpn11 (protein tyrosine phosphatase, non-receptor type 11)
- Rapgef1 (Rap guanine nucleotide exchange factor (GEF) 1)
- Rev3l (REV3 like, DNA directed polymerase zeta catalytic subunit)
- Serpinh1 (serine (or cysteine) peptidase inhibitor, clade H, member 1)
- Slc31a1 (solute carrier family 31, member 1)
- Suz12 (SUZ12 polycomb repressive complex 2 subunit)
- Tctn1 (tectonic family member 1)
- Tctn2 (tectonic family member 2)
- Tmem67 (transmembrane protein 67)
- TP53BP2
- Vangl2 (VANGL planar cell polarity 2)
- Wdpcp (WD repeat containing planar cell polarity effector)
